Organism: Mus musculus
Source: miEAA, GO Annotations indirect mature

microRNAs (15):
- mmu-miR-23a-3p
- mmu-miR-717
- mmu-miR-467f
- mmu-miR-466f-3p
- mmu-miR-878-3p
- mmu-miR-181b-5p
- mmu-miR-181a-5p
- mmu-miR-3093-5p
- mmu-miR-669c-3p
- mmu-miR-181d-5p
- mmu-miR-871-5p
- mmu-miR-3097-3p
- mmu-miR-466q
- mmu-miR-181c-5p
- mmu-miR-23b-3p

microRNA set: inositol-1,3,4-trisphosphate 5-kinase activity (GO:0052726)
